Fosl1 (fos-like antigen 1)
Mus musculus, RegNetwork

Targets (560):
1700003M07Rik, 1700066B17Rik, 1810018F18Rik, 2200002D01Rik, 4732471J01Rik, 4930509K18Rik, 4930581F22Rik, 4933416M06Rik, 5730405O15Rik, 5830428M24Rik, 6430548M08Rik, 9130024F11Rik, A330023F24Rik, A330093E20Rik, A530013C23Rik, A630095N17Rik, Abcf3, Abhd17b, Abhd4, Acadvl, Adgrf2, Adra1a, Adra1b, Ahcyl2, Anapc15,
Ank3, Anxa10, Anxa3, Apbb2, Ar, Arhgef10l, Arsg, Asah2, Asb5, Atosb, Atp1b1, AU040320, Bach1, Bag3, Baz2a, BC031353, BC048644, Bcar1, Bend6, Bhlhe40, Bicdl1, Blmh, Bmpr1b, Btk, Bud31,
C2cd2, C730036E19Rik, Ca15, Ca4, Cab39, Camkv, Camta1, Ccdc70, Ccnd1, Ccr10, Cd44, Cemip, Chst4, Chst8, Cirbp, Clca2, Clcf1, Cldn6, Clic1, Clu, Cmas, Col5a1, Col7a1, Coq10b, Coq8b,
Cpa6, Cpeb4, Cpne8, Crabp2, Csf2, Csrnp1, Ctnna1, Ctps2, Cttnbp2nl, Cxcl14, D730001G18Rik, D930032P07Rik, Ddr1, Ddx52, Deaf1, Dgkg, Dnaja2, Dnajb5, Dusp4, Dvl2, Dynlt4, Dyrk1a, Dysf, E2f6, Eef1a1,
Eftud2, Eif1ax, Eif3j1, Eif3j2, Eif4e, Elf4, Elf5, Eml2, Eps8l3, Erbb3, Ercc1, Esr2, Ewsr1, Exd1, Eya1, F2, F3, Fads3, Faf1, Fam131c, Fam180a, Fbrs, Fbxo10, Fermt3, Fli1,
Fosl1, Foxo6, Frmd4a, Ftl1, Gabarapl1, Gadd45b, Gan, Garin2, Gdnf, Gdpd3, Gigyf2, Gm13032, Gm14137, Gm15328, Gm15417, Gm16897, Gm19461, Gm20172, Gm9767, Gnas, Gnat2, Gpr68, Grhl3, Grip1os2, Grpr,
Gstp1, Gstp2, Hdac3, Heph, Hook2, Hoxd10, Hpcal4, Hpdl, Hs3st2, Hs3st3b1, Hspa12a, Hspa5, Hspb6, Hyal4, Ica1, Ift27, Ikzf3, Il11, Irf6, Itga7, Jrk, Jund, Katnb1, Kcnh3, Kcnk10,
Kcnk9, Kcnmb2, Kdm3a, Kif5a, Klhl21, Klhl30, Klk9, Krt4, Krtap15-1, Ldb3, Lepr, Lhx6, Lmna, Lonrf1, Lpin3, Lrrc49, Lrrc74b, Lrrfip2, Lrrn4cl, Lsp1, Ltbp2, Ly9, Malt1, Map2k3os, Map3k14,
Map7d1, Mapk10, Mapk11, Mapk12, Mapk13, Mapk14, Mapk8, Mapk9, Mapre2, Mbnl1, Mdc1, Me1, Mfsd11, Mgat4c, Mideas, Mir125b-2, Mir132, Mir139, Mir1932, Mir1956, Mir195b, Mir1961, Mir212, Mir2136, Mir21b,
Mir22, Mir22hg, Mir28c, Mir29b-2, Mir29c, Mir30a, Mir330, Mir5108, Mir5114, Mir5125, Mir5131, Mir5133, Mir6353, Mir6356, Mir6357, Mir6360, Mir6361, Mir6362, Mir6375, Mir6409, Mir669n, Mir686, Mir688, Mir697, Mir711,
Mir802, Mir9-3, Mmp7, Mmp9, mmu-miR-1186b, mmu-miR-1199-3p, mmu-miR-1199-5p, mmu-miR-125b-2-3p, mmu-miR-125b-5p, mmu-miR-132-3p, mmu-miR-132-5p, mmu-miR-139-3p, mmu-miR-139-5p, mmu-miR-140-3p, mmu-miR-140-5p, mmu-miR-148b-3p, mmu-miR-148b-5p, mmu-miR-149-3p, mmu-miR-149-5p, mmu-miR-150-3p, mmu-miR-150-5p, mmu-miR-181c-3p, mmu-miR-181c-5p, mmu-miR-181d-3p, mmu-miR-181d-5p,
mmu-miR-1929-3p, mmu-miR-1929-5p, mmu-miR-1957b, mmu-miR-1964-3p, mmu-miR-1964-5p, mmu-miR-196a-1-3p, mmu-miR-196a-2-3p, mmu-miR-196a-5p, mmu-miR-208b-3p, mmu-miR-208b-5p, mmu-miR-212-3p, mmu-miR-212-5p, mmu-miR-216a-3p, mmu-miR-216a-5p, mmu-miR-218-2-3p, mmu-miR-218-5p, mmu-miR-22-3p, mmu-miR-22-5p, mmu-miR-29b-2-5p, mmu-miR-29b-3p, mmu-miR-29c-3p, mmu-miR-29c-5p, mmu-miR-3083-3p, mmu-miR-3083-5p, mmu-miR-3094-3p,
mmu-miR-3094-5p, mmu-miR-3096a-3p, mmu-miR-3096a-5p, mmu-miR-3097-3p, mmu-miR-3097-5p, mmu-miR-30a-3p, mmu-miR-30a-5p, mmu-miR-30b-3p, mmu-miR-30b-5p, mmu-miR-30d-3p, mmu-miR-30d-5p, mmu-miR-3102-3p, mmu-miR-3102-3p.2-3p, mmu-miR-3102-5p, mmu-miR-3102-5p.2-5p, mmu-miR-3108-3p, mmu-miR-3108-5p, mmu-miR-3109-3p, mmu-miR-3109-5p, mmu-miR-326-3p, mmu-miR-326-5p, mmu-miR-328-3p, mmu-miR-328-5p, mmu-miR-330-3p, mmu-miR-330-5p,
mmu-miR-344e-3p, mmu-miR-344e-5p, mmu-miR-344h-3p, mmu-miR-344h-5p, mmu-miR-449a-3p, mmu-miR-449a-5p, mmu-miR-449b, mmu-miR-449c-3p, mmu-miR-449c-5p, mmu-miR-465a-3p, mmu-miR-465a-5p, mmu-miR-466b-3p, mmu-miR-466b-5p, mmu-miR-466f-5p, mmu-miR-466m-3p, mmu-miR-466m-5p, mmu-miR-467a-3p, mmu-miR-467a-5p, mmu-miR-467e-3p, mmu-miR-467e-5p, mmu-miR-468-3p, mmu-miR-468-5p, mmu-miR-511-3p, mmu-miR-511-5p, mmu-miR-5615-3p,
mmu-miR-5615-5p, mmu-miR-5619-3p, mmu-miR-5619-5p, mmu-miR-6416-3p, mmu-miR-6416-5p, mmu-miR-669a-3p, mmu-miR-669a-5p, mmu-miR-675-3p, mmu-miR-675-5p, mmu-miR-683, mmu-miR-684, mmu-miR-692, mmu-miR-802-3p, mmu-miR-802-5p, mmu-miR-9-3p, mmu-miR-9-5p, Morrbid, Myo1e, Myt1l, Nacc2, Ndrg4, Ngf, Nherf2, Ninj2, Nisch,
Nlk, Nol4l, Notch1, Npas4, Npr2, Nptx2, Nr0b1, Nrap, Nts, Nuak1, Nup98, Obscn, Olfm2, Olr1, Or4c126, Or52b2, Or5aq1, Or8b43, Or8g23, Osbpl10, Ovol1, P2ry6, Pals1, Patj, Pawr,
Pcdh10, Pcdh17, Pcdhga4, Pcdhgb1, Pcsk6, Pde4a, Pdia3, Pfdn4, Pgd, Phlda2, Phxr4, Pianp, Pick1, Pla2g2e, Plaur, Plec, Plekhg4, Plekhh3, Plp2, Pold4, Polr2h, Pou4f3, Ppl, Ppp1r13l, Ppp2r1b,
Praf2, Prkar2a, Procr, Prok2, Prss33, Prx, Psmc2, Pth1r, Ptprr, Pusl1, Rab27b, Rab3d, Rabgap1l, Rarg, Rassf1, Rb1cc1, Rbbp7, Rbpjl, Rc3h1, Rexo2, Rilp, Rin1, Rnf115, Rnf34, Rock2,
Rom1, Rtn4rl1, Rtn4rl2, S100a2, S100a3, S100a4, Sack1h, Sall1, Sbk3, Scarf1, Sdcbp2, Sema3a, Septin4, Sertad1, Sfrp4, Sftpc, Sgsm2, Sh3kbp1, Shc3, Shisal1, Sit1, Skida1, Slamf9, Slc14a2, Slc24a2,
Slc26a1, Slc35e4, Slc38a2, Slc38a3, Slc3a2, Slc4a4, Slc67a1, Slc9a5, Smarca2, Smarcb1, Sncb, Sncg, Soat2, Sos2, Sox6, Sox9, Spred3, Sprr1a, Sprr1b, Spry3, Spsb2, Sry, St7l, Stat5b, Stbd1,
Stk40, Stoml2, Strn3, Stx16, Sv2b, Synpo, Taar4, Taf10, Taf4, Tbc1d17, Tcf12, Tcf3, Tex19.1, Tfpi2, Tgfbr2, Tll1, Tmem131l, Tmem33, Tmie, Tmprss13, Tnni3, Tpd52l2, Tppp2, Tprg1, Traf2,
Traf3, Trib1, Ttc22, Tuba4a, Tubb3, Tubb4b, Tubb6, Txnrd1, Ubald1, Ubc, Ubxn4, Ucn2, Unk, Uso1, Uts2, Vapa, Vasp, Vdr, Vgf, Vgll3, Vit, Vps13d, Wdr13, Xirp1, Ywhag,
Zc3h12a, Zcwpw1, Zfp207, Zfp36, Zfp532, Zfp574, Zfp703, Zfp771, Zswim7, Zyx
